Organism: Homo sapiens
Source: Enrichr library ARCHS4 TFs Coexp
Set type: genes whose expression correlates most with the named gene across public RNA-seq samples
Resource: http://amp.pharm.mssm.edu/archs4

Genes (299):
TMEFF1 CER1 IGLON5 ZFP42 HNRNPC FZD3 SUMO1 MTA3 ADAMTS19 FNBP1L ZNF589 SALL1 NONO HNRNPA2B1 TCEAL9 BEND3 RP11-34P1.2 GRPR RND2 UBE2E3 GINS1 YWHAE SLC39A10 FBN3 HSD17B4
MYEF2 UGP2 RPL39L NUDT10 GLI2 FEZF1 GABRB3 GDI2 TSPAN6 GPC4 TRIM24 RBPMS2 EPHA1 HHLA1 STK26 CRIPTO ZNF732 JADE1 CRIPTO3 ADH5 ARMCX2 PSMA2 SET RCOR2 LIN28B
YES1 CNTNAP2 DEPDC1B SUMO2 USP44 SMS IL17RD DPPA4 VRTN CBS CH17-39B16.2 ZNF826P ZIC1 CYP2S1 PAICS AP1S2 NAALAD2 ALDH7A1 GJA1 ACAT2 MEGF10 FGFR1 DNAAF2 HSPD1 TENT5B
HAPLN1 SP8 NLGN4X MSH2 NINL CYB5R2 CBX2 SOX2 POU5F1 LSM5 EPHX3 SLC16A1 LRRN1 NAE1 SNRPE NR6A1 GDF3 FKBP3 NIPSNAP1 CCAR1 IGF2BP3 ZNF532 LIN28A RP11-15H20.8 MIS18A
HES3 CACHD1 CD24 RFX3 PRTG SRP9 MSH6 DLK1 SFRP2 SMARCC1 SSB CXADR PSMB5 MORF4L1 ZIC2 MRPL22 AUTS2 GPR176 VASH2 RBMX PHC1 ABHD12B NFYB SCGB3A2 ZNF714
LLGL1 SFRP1 PPAT TCF7L1 CLN8 SDK2 CCNG1 L1TD1 DNAJB3P NKX1-2 LOC102724560 LRRK1 WDHD1 ZIC4 SRP14 MAGEB17 CCNJ VANGL2 KLHL23 PABPC4L PRPF40A SALL2 BMPR1A DCPH1 SYT6
IPO5 TRIM71 CDH2 ZNF254 TENM3 QSER1 NANOG TARDBP CNN3 LDB2 MFAP2 GS1-44D20.1 HMGN1 ARID3B PHC1P1 DRAXIN ROR1 XRCC5 SKIL NAP1L1 JARID2 LDHB NLN RCN2 ANKRD18CP
C13orf42 ZNF280C ZNF423 PIMREG HIP1 PSMA3 RP11-240B13.2 HMGN3 PHGDH CNMD CYP26A1 TMSB15A KIF20B SLC25A13 HAS2 CLDN6 POLR3G AKIRIN1 GJC1 ZSCAN10 C18orf54 DCAF13 IDH1 G3BP1 TUBB
CA14 PODXL NXN KNOP1 TGIF1 SLC7A3 SINHCAF TERF1 PSMD14 AASS FRAS1 PSIP1 HELLS FGF17 MEPE BCAT1 CCKBR SMARCA5 HSP90AB1 HMGB3 BEX3 ZNF730 HAUS1 ADGRL2 PLSCR2
KDM5B RRAS2 ZNF521 FOXH1 PSKH2 SALL4 TDRP ST6GALNAC3 SNRPN TMEM97 APELA PRDM14 NASP OR7E12P IGF2BP1 TEAD2 RHOBTB3 RP11-255H23.2 OTX2 TCF7L2 MEST TCEAL8 CDYL P3H2 RP11-701H24.9
ACVR2B PSAT1 NPM1 POU2F1 CECR2 TUNAR RBBP4 DCP2 CBX5 MAD2L1 PTPRG DPYSL3 CTD-2561J22.2 CHD7 MDK EXTL2 MAD2L2 MYH10 COL4A6 TET1 OR10AD1 CTD-2311M21.2 ZIC5 HNRNPA1 CDON
GFPT2 HDAC2 EOMES SEPTIN2 RP1-91J24.1 H2AZ1 SEMA6A NUDT15 SEPHS1 LARP7 RAN COL26A1 ANOS1 DNMT3B ZNF738 CWC27 LAPTM4B DPY30 GULP1 ACSS3 PAWR TMTC3 HACD3 ZNF770

Gene set: ZIC3 human tf ARCHS4 coexpression
